response to purine-containing compound
Macaca mulatta, Gene Ontology annotations

Any process that results in a change in state or activity of a cell or an organism (in terms of movement, secretion, enzyme production, gene expression, etc.) as a result of a purine-containing compound stimulus.

Identifier: GO:0014074
Parent terms: is a response to nitrogen compound
Child terms with annotated genes: response to caffeine (4); response to ATP (16); response to cAMP (35); response to cGMP (7); cellular response to purine-containing compound (6)
Aspect: biological process
Evidence codes: IEA electronic annotation

Genes annotated directly: involved in, IEA (5):
ADA, ADORA1, ATF1, CREB1, TRPM2

Further genes annotated to more specific terms (61):
P2RX2 P2RX3 HCN2 P2RY12 P2RX5 FBN1 SLC26A3 AQP8 P2RY1 P2RX7 ENPP1 HCN1 CASQ2 DUOX1 NDUFS4 PDE3A RAP1B P2RX6 CFTR GSTM4 RAPGEF2 RAP1A AKAP9 TLR7 DMTN
INPP5K P2RX4 RAPGEF3 ABCC9 CRHBP PKD2 AHR RYR2 TRPM4 HCN3 SLC5A5 IGFBP5 TAF1 DUOX2 WT1 AKAP6 PDE2A3 HCN4 NT5E NPR2 TRPC3 RYR1 CRTC1 KCNQ1 P2RY6
VGF ITPR2 ZFP36L1 DGKQ P2RX1 AQP9 CRTC2 PER1 CIB2 CRTC3 AANAT
